# phospholipid scramblase activity

Organism: Caenorhabditis elegans
Source: Gene Ontology annotations
Aspect: molecular function
Evidence codes: IBA biological aspect of ancestor; IDA direct assay; IEA electronic annotation

Catalysis of the movement of phospholipids from one membrane bilayer leaflet to the other, by an ATP-independent mechanism.

Genes annotated directly (4):
- atg-9 (Autophagy-related protein 9): enables, IBA
- ced-8 (Cell death abnormality protein 8): enables, IDA PMID:23845944; IDA (has input 3-sn-phosphatidyl-L-serine(1-); part of phosphatidylserine exposure on apoptotic cell surface) PMID:40781244
- epg-3 (Ectopic P granules protein 3;Transmembrane protein 49): enables, IBA
- scrm-1 (Phospholipid scramblase): enables, IDA PMID:17401362; IEA; IBA

Genes annotated directly: enables, IEA; IBA (7):
scrm-2, scrm-3, scrm-4, scrm-5, scrm-6, scrm-7, scrm-8

Identifier: GO:0017128
Parent terms: is a intramembrane lipid carrier activity
